Organism: Homo sapiens
Source: MSigDB 2026.2.Hs, GO biological process

Members (13):
- ABCG5 (ATP binding cassette subfamily G member 5)
- ABCG8 (ATP binding cassette subfamily G member 8)
- AKR1C1 (aldo-keto reductase family 1 member C1)
- CD36 (CD36 molecule (CD36 blood group))
- CEL (carboxyl ester lipase)
- CYP8B1 (cytochrome P450 family 8 subfamily B member 1)
- ENPP7 (ectonucleotide pyrophosphatase/phosphodiesterase 7)
- LDLR (low density lipoprotein receptor)
- LIMA1 (LIM domain and actin binding 1)
- LPCAT3 (lysophosphatidylcholine acyltransferase 3)
- NPC1 (NPC intracellular cholesterol transporter 1)
- NPC1L1 (NPC1 like intracellular cholesterol transporter 1)
- SOAT2 (sterol O-acyltransferase 2)

Gene list: GOBP_INTESTINAL_CHOLESTEROL_ABSORPTION
intestinal cholesterol absorption
Exact source: GO:0030299
